Organism: Mus musculus
Source: miEAA, miRPathDB GO Biological process mature

microRNAs (6):
mmu-miR-148b-3p mmu-miR-1960 mmu-miR-378a-3p mmu-miR-148a-3p mmu-miR-509-5p mmu-miR-152-3p

microRNA set: positive regulation of establishment of protein localization
